positive regulation of T-helper 17 type immune response (GO:2000318)
Mus musculus, miEAA, GO Annotations indirect mature

microRNAs (6):
mmu-miR-5112, mmu-miR-674-5p, mmu-miR-505-5p, mmu-miR-375-3p, mmu-miR-3473d, mmu-miR-1894-5p
